Organism: Danio rerio
Source: Alliance of Genome Resources curated wild-type expression
Aspect: zebrafish anatomy

Genes expressed here (3):
- dlx3b (distal-less homeobox 3b): (Pharyngula:Prim-5, RNA in situ) PMID:17137573
- sema6d (semaphorin 6D): (Hatching:Long-pec, RNA in situ) PMID:17897628
- tbx2a (T-box transcription factor 2a): (Segmentation:10-13 somites, RNA in situ) PMID:24130849

Further genes annotated to more specific terms (24):
- atoh8 (atonal bHLH transcription factor 8)
- bhlhe41 (basic helix-loop-helix family, member e41)
- bmper (BMP binding endothelial regulator)
- cnmd (chondromodulin)
- col10a1a (collagen, type X, alpha 1a)
- col11a1a (collagen, type XI, alpha 1a)
- col11a1b (collagen, type XI, alpha 1b)
- col11a2 (collagen, type XI, alpha 2)
- col1a2 (collagen, type I, alpha 2)
- col2a1a (collagen, type II, alpha 1a)
- col5a1 (collagen type V alpha 1 chain)
- dcn (decorin)
- emilin1b (elastin microfibril interfacer 1b)
- gli1 (GLI family zinc finger 1)
- grem1a (gremlin 1a, DAN family BMP antagonist)
- ihha (Indian hedgehog signaling molecule a)
- ihhb (Indian hedgehog signaling molecule b)
- msmo1 (methylsterol monooxygenase 1)
- prrx1a (paired related homeobox 1a)
- ptch1 (patched 1)
- ptch2 (patched 2)
- spp1 (secreted phosphoprotein 1)
- ucmab (upper zone of growth plate and cartilage matrix associated b)
- uxs1 (UDP-glucuronate decarboxylase 1)

Structure: otic region
Anatomical cluster of skeletal elements that is a posterolateral part of the cranium and structurally supports the vestibuloauditory system.
Identifier: ZFA:0000189
Parent terms: is a anatomical cluster; part of cranium
Child terms with annotated genes: parietal bone (4); pterotic (6); parachordal cartilage (18)
